Disease: Myasthenia Gravis
Species: Homo sapiens
Database: DisGeNET, all sources
UMLS: C0026896
Class: Disease or Syndrome

Score 0.3 or more (6):
CFB HLA-B MUSK HLA-DPB1 FAS POMC

Score 0.1 to 0.3 (49):
- HLA-DQA1 (major histocompatibility complex, class II, DQ alpha 1)
- HLA-DRB1 (major histocompatibility complex, class II, DR beta 1)
- PTPN22 (protein tyrosine phosphatase non-receptor type 22)
- HLA-A (major histocompatibility complex, class I, A)
- TNIP1 (TNFAIP3 interacting protein 1)
- C2 (complement C2)
- ABCF1 (ATP binding cassette subfamily F member 1)
- ACHE (acetylcholinesterase (Yt blood group))
- ATP6V1G2 (ATPase H+ transporting V1 subunit G2)
- BCHE (butyrylcholinesterase)
- CTLA4 (cytotoxic T-lymphocyte associated protein 4)
- CYP21A2 (cytochrome P450 family 21 subfamily A member 2)
- GABBR1 (gamma-aminobutyric acid type B receptor subunit 1)
- HLA-DQA2 (major histocompatibility complex, class II, DQ alpha 2)
- IFNG (interferon gamma)
- IL10 (interleukin 10)
- LRP4 (LDL receptor related protein 4)
- MICB (MHC class I polypeptide-related sequence B)
- MSH5 (mutS homolog 5)
- NFKBIL1 (NFKB inhibitor like 1)
- NOTCH4 (notch receptor 4)
- POU5F1 (POU class 5 homeobox 1)
- RBBP8 (RB binding protein 8, endonuclease)
- TCF19 (transcription factor 19)
- TNF (tumor necrosis factor)
- TTN (titin)
- PRRC2A (proline rich coiled-coil 2A)
- GPANK1 (G-patch domain and ankyrin repeats 1)
- TNFRSF11A (TNF receptor superfamily member 11a)
- WHR1 (winged helix repair factor 1)
- SEMA5A (semaphorin 5A)
- HCG9 (HLA complex group 9)
- TSBP1 (testis expressed basic protein 1)
- TRIM31 (tripartite motif containing 31)
- POLR1H (RNA polymerase I subunit H)
- BTNL2 (butyrophilin like 2)
- VARS2 (valyl-tRNA synthetase 2, mitochondrial)
- GPSM3 (G protein signaling modulator 3)
- RNF39 (ring finger protein 39)
- RBM45 (RNA binding motif protein 45)
- MUCL3 (mucin like 3)
- PSORS1C1 (psoriasis susceptibility 1 candidate 1)
- SFTA2 (surfactant associated 2)
- MUC21 (mucin 21, cell surface associated)
- LINC00243 (long independently transcribed non-coding RNA 243)
- HCG18 (HLA complex group 18)
- HCG17 (HLA complex group 17)
- MSH5-SAPCD1 (MSH5-SAPCD1 readthrough (NMD candidate))
- TSBP1-AS1 (TSBP1 and BTNL2 antisense RNA 1)

Score below 0.1, mostly text-mined (281):
IL2RA, IL6, IL17A, ISG20, CXCL13, AIRE, IL2, IL4, EIF3K, FOXP3, CHRNA1, HLA-DQB1, TRBV20OR9-2, THM, IL1B, LTA, PDCD1, CD274, IL22, AQP4, CHRNE, IL1A, TGFB1, TLR9, IL21,
HT, MIR150, CD40, CHRNA4, MBP, CCL21, TLR3, TLR4, CDR3, ECD, DOK7, MIR21, ADRB2, CAV3, CD40LG, DNMT3B, ESR1, FGFR3, GNAO1, HLA-DQB2, HMGB1, IFN1@, IFNA1, IFNA13, IFNB1,
IGHG3, IL4R, IL15, CXCL10, MAPK1, SMN1, TAP2, CXCR4, IL18R1, PDLIM7, EBI3, TLR7, IL23A, TSLP, TNFRSF13C, MIR125A, MIR146A, ADCYAP1, AGER, ALB, APOE, APRT, ABCC6, BCL2, TNFRSF17,
BDNF, C4A, C4B, C5, CA3, CACNA1S, CALCA, CALCR, CAMP, CASP1, CASP3, CD19, MS4A1, CD28, CD86, CD69, CDS1, CHRNB1, CHRND, CLC, CCR4, CCR5, CCR7, CNTFR, CR2,
CRK, MAPK14, CSF1, CCN2, CTSV, CTSS, CYP3A5, CD55, BRINP1, DCC, DNMT3A, ATN1, TYMP, CTTN, ERBB4, ESR2, FCGR2A, FLNB, FOS, FOSB, CXCR3, GRIA2, GRM2, CXCL1, GZMB,
HLA-C, HLA-DOA, HLA-DPA1, HLA-DRB3, HLA-G, HNMT, HOXD13, HSPA5, IRF8, IFNA2, IFNA17, IFNGR1, IGF1, IGF1R, IGFBP1, IGL, IL1RN, IL2RB, IL7R, IL9, IL12B, IL12RB2, INS, IRF4, ITGAX,
JUN, JUNB, JUND, KIT, KRT5, LDLR, LGALS1, LGALS8, LIF, MEFV, MFAP1, MMP10, MYOG, NCAM1, NTRK1, OSM, P2RX7, PAM, PAX7, ABCB1, PMP22, MAPK3, PTPRC, RAF1, PLAAT4,
RELB, S100A8, S100A11, S100B, SCN4A, SCO1, CCL5, CCL17, CCL22, CXCL12, SGCA, SLAMF1, SMN2, SPP1, STAT3, STAT4, TAP1, THBS1, TNFAIP3, TNFSF4, TNFRSF4, TYMS, UTRN, VAV1, VIP,
DDX39B, AIMP2, FOSL1, USO1, TNFRSF25, MBTPS1, TNFSF10, SOCS3, LGI1, MSC, CD83, GRAP2, NTN1, PPP6R2, SCO2, DDX39A, PRSS16, CDIPT, NXF1, AHSA1, TNFSF13B, CCR9, LILRB1, SLC7A9, TBC1D9,
ICOSLG, SEC14L2, RIGI, PPP1R15A, PART1, RNF19A, CNTNAP2, POLDIP2, B3GAT1, IGHV3-52, ICOS, MZB1, SLC25A37, KRT20, MSL2, TWNK, RETN, DPYSL5, CCAR2, IGAN1, IFIH1, ROBO3, HIF3A, TMEM109, TIMCC,
FHDC1, UNC5A, IL33, IL17F, TRIM9, RMDN2, CLEC4C, MYAS1, MALAT1, DIPK1A, ARLN, MIRLET7C, MIR143, MIR145, MIR155, MIR15B, MIR19B1, MIR30E, MIR320A, MIR338, MIR323B, SCFV, MIR653, CCR2, TEC,
C20orf181, C4B_2, LINC-ROR, IFNG-AS1, LOC102723407, LOC102724971
